Gene set: Interrupted Aortic Arch
Species: Homo sapiens
Database: Enrichr library GeDiPNet 2023
Set type: genes associated with a disease
Resource: http://gedipnet.bicnirrh.res.in/

Genes (9):
CHD7, DIS3L2, FGFR1, GATA6, KRAS, MMP21, SEMA3E, SMG9, TBX1
